Compound: UFP-112
Species: Homo sapiens
Database: Probes & Drugs

Targets (4):
- OPRD1 (opioid receptor delta 1): cellular pActivity 6.37
- OPRL1 (opioid related nociceptin receptor 1): agonist; biochemical pActivity 9.05; cellular pActivity 10.55
- OPRM1 (opioid receptor mu 1): cellular pActivity 7.13
- OPRK1 (opioid receptor kappa 1): cellular pActivity 8.36
